Organism: Homo sapiens
Source: miEAA, miRBase Seed family mature

microRNAs (1):
- hsa-miR-5011-5p

microRNA set: AUAUAUA
